Organism: Rattus norvegicus
Source: Rat Genome Database disease ontology annotations
Evidence codes: ISO sequence orthology; ISS sequence or structural similarity

Genes annotated directly (2):
- Hr (HR, lysine demethylase and nuclear receptor corepressor): ISO from CTD; ISO from OMIM; ISO from ClinVar PMID:17869066; 1 more
- Odc1 (ornithine decarboxylase 1): ISS from MouseDO

Disease: atrichia with papular lesions
An alopecia characterized by irreversible hair loss during the neonatal period on all hear-bearing areas of the body followed by development of papular lesions all over the body that has material basis in mutations in the HR gene on chromosome 8p21.3.
Identifier: DOID:0060689
Synonyms: APL; papular atrichia
Parent terms: is a autosomal recessive disease; is a vesiculobullous skin disease; is a alopecia
